Organism: Homo sapiens
Source: GeneSigDB
Tissue: Head and Neck Cancer
Study organism: Human
Platform: affy_HG-U95A
Source paper: PMID 14676830, Table31

Genes (51):
ADH7 ALDH3A1 ALDH9A1 APOD AQP3 AQP5 CEACAM1 CEACAM5 CEACAM6 CEL CLEC3B CLU COX6A2 ECM1 EMP1 FHL1 GMDS GNE HLA-DQB1 HOPX IL1RN KRT13 KRT15 KRT4 LILRB1
MAL MSMB MUC4 MYH11 MYH2 MYL1 NBEAL2 NUCB2 PGD PLA2G2A PPL PSCA PTGDS PTN S100P SCEL SELENBP1 SFRP1 SLN SLURP1 SMAGP SPINK5 TFF3 TGM3 UGT1A1
ZNF185

Signature: HeadandNeck_Cromer04_55genes
Table 3 Sequences decreased in tumours (55 genes up in normal  12 of which were decreased sequences in common with previous studies) The rank represents the order of the genes according to SAM score. Numbers refer to: (1) Alevizos et al. (2001); (2) Al Moustafa et al. (2002); (3) El-Naggar et al. (2002); (5) Mendez et al. (2002). Genes with an underlined reference have an inverted expression pattern. (E)/normal (N) expression ratio
